# negative regulation of cell adhesion molecule production

Organism: Rattus norvegicus
Source: Gene Ontology annotations
Aspect: biological process
Evidence codes: IDA direct assay; IEA electronic annotation; IMP mutant phenotype; ISO sequence orthology

Any process that decreases the rate, frequency or extent of cell adhesion molecule production. Cell adhesion molecule production is the appearance of a cell adhesion molecule as a result of its biosynthesis or a decrease in its catabolism.

Genes annotated directly (6):
- Aqp4 (aquaporin 4): involved in, IMP PMID:22449442
- Ifnb1 (interferon beta 1): involved in, IDA PMID:12044977
- Mir101-2 (microRNA 101-2): acts upstream of, ISO | involved in, ISO
- Mir101a (microRNA 101a): acts upstream of, ISO | involved in, ISO
- Myocd (myocardin): acts upstream of, ISO
- Notch1 (notch receptor 1): involved in, IEA; ISO

Genes annotated directly: involved in, ISO (8):
Apoa1, Mir146a, Mir206, Mir20a, Mir221, Mir222, Mir27b, Notch4

Identifier: GO:0060354
Parent terms: is a negative regulation of cellular process; is a regulation of cell adhesion molecule production
Regulates: negatively regulates cell adhesion molecule production
